very-low-density lipoprotein particle receptor binding
Homo sapiens, miEAA, miRPathDB GO Molecular function mature

microRNAs (1):
- hsa-miR-3174
